microRNA set: COL3A1
Species: Homo sapiens
Database: miEAA, miRTarBase mature

microRNAs (11):
hsa-let-7b-5p, hsa-let-7d-5p, hsa-miR-143-3p, hsa-miR-29a-3p, hsa-miR-29a-5p, hsa-miR-29b-1-5p, hsa-miR-29b-3p, hsa-miR-29c-3p, hsa-miR-335-5p, hsa-miR-455-3p, hsa-miR-767-5p
